Organism: Homo sapiens
Source: Harmonizome dataset Reactome Pathways
Set type: pathway
Association: protein-pathway associations from curated pathways
Measurement: association by literature curation

Genes (440):
ACKR1 ACKR2 ACKR3 ACKR4 ADCYAP1 ADCYAP1R1 ADGRE1 ADGRE2 ADGRE3 ADGRE5 ADM ADM2 ADORA1 ADORA2A ADORA2B ADORA3 ADRA1A ADRA1B ADRA1D ADRA2A ADRA2B ADRA2C ADRB1 ADRB2 ADRB3
AGT AGTR1 AGTR2 ANXA1 APLN APLNR APP AVP AVPR1A AVPR1B AVPR2 BDKRB1 BDKRB2 BRS3 C3 C3AR1 C5 C5AR1 C5AR2 CALCA CALCB CALCR CALCRL CASR CCK
CCKAR CCKBR CCL11 CCL16 CCL17 CCL19 CCL2 CCL20 CCL21 CCL22 CCL23 CCL25 CCL27 CCL28 CCL3 CCL3L1 CCL4 CCL5 CCL7 CCR1 CCR10 CCR2 CCR3 CCR4 CCR5
CCR6 CCR7 CCR8 CCR9 CCRL2 CD55 CGA CHRM1 CHRM2 CHRM3 CHRM4 CHRM5 CNR1 CNR2 CRH CRHR1 CRHR2 CX3CL1 CX3CR1 CXCL1 CXCL10 CXCL11 CXCL12 CXCL13 CXCL16
CXCL2 CXCL3 CXCL5 CXCL6 CXCL8 CXCL9 CXCR1 CXCR2 CXCR3 CXCR4 CXCR5 CXCR6 CYSLTR1 CYSLTR2 DHH DRD1 DRD2 DRD3 DRD4 DRD5 EDN1 EDN2 EDN3 EDNRA EDNRB
F2 F2R F2RL1 F2RL2 F2RL3 FFAR1 FFAR2 FFAR3 FFAR4 FPR1 FPR2 FPR3 FSHB FSHR FZD1 FZD10 FZD2 FZD3 FZD4 FZD5 FZD6 FZD7 FZD8 FZD9 GABBR1
GABBR2 GAL GALR1 GALR2 GALR3 GCG GCGR GHRH GHRHR GHRL GHSR GIP GIPR GLP1R GLP2R GNAS GNB1 GNB2 GNB3 GNB4 GNB5 GNG10 GNG11 GNG12 GNG13
GNG2 GNG3 GNG4 GNG5 GNG7 GNG8 GNGT1 GNGT2 GNRH1 GNRH2 GNRHR GNRHR2 GPBAR1 GPER1 GPR132 GPR17 GPR18 GPR31 GPR37 GPR37L1 GPR39 GPR4 GPR55 GPR65 GPR68
GPRC6A GRM1 GRM2 GRM3 GRM4 GRM5 GRM6 GRM7 GRM8 GRP GRPR HCAR1 HCAR2 HCAR3 HCRT HCRTR1 HCRTR2 HEBP1 HRH1 HRH2 HRH3 HRH4 HTR1A HTR1B HTR1D
HTR1E HTR1F HTR2A HTR2B HTR2C HTR4 HTR5A HTR6 HTR7 IAPP IHH INSL3 INSL5 KISS1 KISS1R KNG1 LHB LHCGR LPAR1 LPAR2 LPAR3 LPAR4 LPAR5 LPAR6 LTB4R
LTB4R2 MC1R MC2R MC3R MC4R MC5R MCHR1 MCHR2 MLN MLNR MTNR1A MTNR1B NMB NMBR NMS NMU NMUR1 NMUR2 NPB NPBWR1 NPBWR2 NPFF NPFFR1 NPFFR2 NPS
NPSR1 NPW NPY NPY1R NPY2R NPY4R NPY5R NTS NTSR1 NTSR2 OPN1LW OPN1MW OPN1SW OPN3 OPN4 OPN5 OPRD1 OPRK1 OPRL1 OPRM1 OXER1 OXGR1 OXT OXTR P2RY1
P2RY10 P2RY11 P2RY12 P2RY13 P2RY14 P2RY2 P2RY4 P2RY6 PDYN PENK PF4 PMCH PNOC POMC PPBP PPY PRLH PRLHR PROK1 PROK2 PROKR1 PROKR2 PSAP PTAFR PTCH1
PTCH2 PTGDR PTGDR2 PTGER1 PTGER2 PTGER3 PTGER4 PTGFR PTGIR PTH PTH1R PTH2 PTH2R PTHLH PYY QRFP QRFPR RAMP1 RAMP2 RAMP3 RGR RHO RLN2 RLN3 RRH
RXFP1 RXFP2 RXFP3 RXFP4 S1PR1 S1PR2 S1PR3 S1PR4 S1PR5 SAA1 SCT SCTR SHH SMO SST SSTR1 SSTR2 SSTR3 SSTR4 SSTR5 SUCNR1 TAAR1 TAAR2 TAAR3P TAAR5
TAAR6 TAAR8 TAAR9 TAC1 TAC3 TACR1 TACR2 TACR3 TAS1R1 TAS1R2 TAS1R3 TAS2R1 TAS2R10 TAS2R13 TAS2R14 TAS2R16 TAS2R19 TAS2R20 TAS2R3 TAS2R30 TAS2R31 TAS2R38 TAS2R39 TAS2R4 TAS2R40
TAS2R41 TAS2R42 TAS2R43 TAS2R45 TAS2R46 TAS2R5 TAS2R50 TAS2R60 TAS2R7 TAS2R8 TAS2R9 TBXA2R TRH TRHR TSHB TSHR UTS2 UTS2B UTS2R WNT1 WNT10A WNT10B WNT11 WNT16 WNT2
WNT2B WNT3 WNT3A WNT4 WNT5A WNT6 WNT7A WNT7B WNT8A WNT8B WNT9A WNT9B XCL1 XCL2 XCR1

Gene set: Defective ACTH causes Obesity and Pro-opiomelanocortinin deficiency (POMCD)
Link: http://www.reactome.org/PathwayBrowser/#/R-HSA-5579031
